# TG(14:1(9Z)/20:3n6/22:5(7Z,10Z,13Z,16Z,19Z))

Organism: Homo sapiens
Source: Harmonizome dataset HMDB Metabolites of Enzymes
Set type: metabolite
Association: protein-metabolite associations by manual literature curation
Measurement: association by literature curation

Genes (34):
- SLC27A1 (solute carrier family 27 member 1)
- MGLL (monoglyceride lipase)
- CPT2 (carnitine palmitoyltransferase 2)
- APOA1 (apolipoprotein A1)
- MOGAT3 (monoacylglycerol O-acyltransferase 3)
- MOGAT1 (monoacylglycerol O-acyltransferase 1)
- PNLIP (pancreatic lipase)
- CD36 (CD36 molecule (CD36 blood group))
- APOA4 (apolipoprotein A4)
- PLB1 (phospholipase B1)
- PNLIPRP2 (pancreatic lipase related protein 2 (gene/pseudogene))
- LIPA (lipase A, lysosomal acid type)
- PNPLA3 (patatin like domain 3, 1-acylglycerol-3-phosphate O-acyltransferase)
- APOE (apolipoprotein E)
- LIPC (lipase C, hepatic type)
- DGAT2 (diacylglycerol O-acyltransferase 2)
- P4HB (prolyl 4-hydroxylase subunit beta)
- CES1 (carboxylesterase 1)
- APOC3 (apolipoprotein C3)
- APOA5 (apolipoprotein A5)
- CEL (carboxyl ester lipase)
- LIPG (lipase G, endothelial type)
- CPT1A (carnitine palmitoyltransferase 1A)
- MTTP (microsomal triglyceride transfer protein)
- CPT1B (carnitine palmitoyltransferase 1B)
- LIPF (lipase F, gastric type)
- LPL (lipoprotein lipase)
- DGAT1 (diacylglycerol O-acyltransferase 1)
- CETP (cholesteryl ester transfer protein)
- APOB (apolipoprotein B)
- PNPLA4 (patatin like domain 4, phospholipase and triacylglycerol lipase)
- MOGAT2 (monoacylglycerol O-acyltransferase 2)
- LIPE (lipase E, hormone sensitive type)
- PNLIPRP1 (pancreatic lipase related protein 1)

Link: http://www.hmdb.ca/metabolites/HMDB48158
